Organism: Xenopus laevis
Source: Gene Ontology annotations
Aspect: molecular function
Evidence codes: IEA electronic annotation; ISS sequence or structural similarity

Genes annotated directly (2):
- cars1.S (cysteinyl-tRNA synthetase 1 S homeolog): enables, IEA; ISS
- cars2.L (cysteinyl-tRNA synthetase 2, mitochondrial L homeolog): enables, IEA; ISS

GO term: cysteine-tRNA ligase activity
Catalysis of the reaction: ATP + L-cysteine + tRNA(Cys) = AMP + diphosphate + L-cysteinyl-tRNA(Cys).
Identifier: GO:0004817
Synonyms: cysteinyl-tRNA synthetase activity
Parent terms: is a aminoacyl-tRNA ligase activity
